# 18769717-TableS2

Organism: Homo sapiens
Source: Harmonizome dataset GeneSigDB Published Gene Signatures
Set type: PubMedID
Association: gene-PubMedID associations by PubMedID of publication reporting gene signature
Measurement: association by data aggregation

Genes (46):
- AASS (aminoadipate-semialdehyde synthase)
- ALS2 (alsin Rho guanine nucleotide exchange factor ALS2)
- APOE (apolipoprotein E)
- ATF1 (activating transcription factor 1)
- CAT (catalase)
- CLN8 (CLN8 transmembrane ER and ERGIC protein)
- CREB1 (cAMP responsive element binding protein 1)
- CREBBP (CREB binding lysine acetyltransferase)
- CTSB (cathepsin B)
- CYGB (cytoglobin)
- EPAS1 (endothelial PAS domain protein 1)
- ERCC2 (ERCC excision repair 2, TFIIH core complex helicase subunit)
- ERCC6 (ERCC excision repair 6, chromatin remodeling factor)
- FOS (Fos proto-oncogene, AP-1 transcription factor subunit)
- GAB1 (GRB2 associated binding protein 1)
- GCLM (glutamate-cysteine ligase modifier subunit)
- GPX1 (glutathione peroxidase 1)
- GPX3 (glutathione peroxidase 3)
- HIF1A (hypoxia inducible factor 1 subunit alpha)
- HNF1A (HNF1 homeobox A)
- HSF1 (heat shock transcription factor 1)
- IDH1 (isocitrate dehydrogenase (NADP(+)) 1)
- JUN (Jun proto-oncogene, AP-1 transcription factor subunit)
- MTF1 (metal regulatory transcription factor 1)
- NFE2L2 (NFE2 like bZIP transcription factor 2)
- NFKBIB (NFKB inhibitor beta)
- NME5 (NME/NM23 family member 5)
- NQO1 (NAD(P)H quinone dehydrogenase 1)
- NUDT15 (nudix hydrolase 15)
- OXSR1 (oxidative stress responsive kinase 1)
- PARK7 (Parkinsonism associated deglycase)
- PPP1R15B (protein phosphatase 1 regulatory subunit 15B)
- PRDX1 (peroxiredoxin 1)
- PRDX2 (peroxiredoxin 2)
- PRDX6 (peroxiredoxin 6)
- PRNP (prion protein (Kanno blood group))
- PSMB5 (proteasome 20S subunit beta 5)
- RELA (RELA proto-oncogene, NF-kB subunit)
- SOD1 (superoxide dismutase 1)
- SOD2 (superoxide dismutase 2)
- SRXN1 (sulfiredoxin 1)
- SYNRG (synergin gamma)
- TXNIP (thioredoxin interacting protein)
- TXNRD2 (thioredoxin reductase 2)
- UCP3 (uncoupling protein 3)
- XPA (XPA, DNA damage recognition and repair factor)

Study: PMID:18769717
Link: http://genesigdb.org/genesigdb/signaturedetail.jsp?signatureId=18769717-TableS2
